Organism: Caenorhabditis elegans
Source: WormEnrichr library GO Molecular Function AutoRIF Predicted zscore
Set type: genes predicted for the term from their co-expression with genes already linked to it

Genes (200):
nhr-1 B0198.3 kcc-2 F28E10.1 ptl-1 snt-1 shk-1 tom-1 F32B5.7 nca-2 abts-3 hif-1 hlh-30 ptp-1 syd-1 DH11.5 unc-77 cest-19 nep-21 dop-5 inx-1 bam-2 unc-53 gpr-158 dyn-1
snf-11 Y64G10A.7 K05F1.6 unc-104 dgk-1 seb-3 lin-2 gar-3 tax-6 pdfr-1 unc-43 ceh-18 pghm-1 dyc-1 jip-1 dmsr-1 glc-3 C11E4.6 nssp-70 sipa-1 cah-2 T13H5.1 madd-4 plc-1 marc-5
T06F4.1 F42C5.9 plx-2 dlk-1 cka-2 T28D6.5 mec-1 ccb-1 unc-47 mgl-3 tmc-1 zfh-2 unc-13 T12A7.2 glr-5 dop-2 trk-1 npr-2 unc-73 ilcr-1 cca-1 gbb-2 H01G02.3 camt-1 twk-43
shl-1 unc-17 Y73F8A.5 rga-6 rgs-6 pde-4 clh-2 clip-1 unc-7 unc-80 cutl-26 pef-1 nrx-1 unc-1 mig-39 lec-3 F31E3.2 tbc-16 cutl-15 pitp-1 tpan-1 unc-58 gpcp-1 pll-1 K09F5.6
F54G2.1 cpna-5 lin-14 rpy-1 kin-2 avr-14 cab-1 mfsd-6 snt-4 nlg-1 nep-26 unc-36 rhgf-1 kcnl-1 unc-49 fmil-1 unc-41 arcp-1 unc-2 F10E7.9 mpz-1 unc-82 rbf-1 egl-19 unc-14
ckr-2 exc-7 ncx-4 unc-79 gbb-1 aat-5 C29H12.6 tpa-1 klu-1 T23F2.2 jph-1 ZK265.7 ZC581.9 twk-17 frm-3 saeg-1 spv-1 acy-1 cdka-1 aex-3 mec-2 cla-1 egl-8 rig-3 sad-1
C26D10.6 F21D12.3 lev-10 cha-1 amt-3 ptp-3 nrsn-1 atgp-1 feh-1 sol-1 jnk-1 gfrl-1 lgc-39 H10E21.5 sng-1 unc-18 tyra-3 pde-1 exp-2 gar-2 klp-4 frm-8 Y34B4A.4 che-12 inpp-1
unc-9 egl-2 unc-10 apt-9 dgk-5 nep-11 tag-180 lge-1 cmk-1 qui-1 bug-1 lim-9 W05H12.1 H11E01.3 ida-1 slo-1 sto-2 lad-2 kin-29 cah-6 T28D6.4 kin-1 sem-4 F54E4.3 unc-103

Set: symporter activity (GO:0015293)
